Radio-ulnar synostosis-amegakaryocytic thrombocytopenia syndrome ORPHA:71289
Homo sapiens, Enrichr library Orphanet Augmented 2021

Set type: genes associated with a disease
Resource: http://www.orphadata.org/

Genes (102):
- ADCY6 (adenylate cyclase 6)
- ALDH1A3 (aldehyde dehydrogenase 1 family member A3)
- AMOTL2 (angiomotin like 2)
- ARHGAP29 (Rho GTPase activating protein 29)
- ARSJ (arylsulfatase family member J)
- BCAR1 (BCAR1 scaffold protein, Cas family member)
- BMP4 (bone morphogenetic protein 4)
- CARD10 (caspase recruitment domain family member 10)
- CAV1 (caveolin 1)
- CAV2 (caveolin 2)
- CAVIN1 (caveolae associated protein 1)
- CCN1 (cellular communication network factor 1)
- CCNO (cyclin O)
- COL12A1 (collagen type XII alpha 1 chain)
- DDAH1 (dimethylarginine dimethylaminohydrolase 1)
- EGFR (epidermal growth factor receptor)
- ENAH (ENAH actin regulator)
- EPHA2 (EPH receptor A2)
- FAT1 (FAT atypical cadherin 1)
- FERMT1 (FERM domain containing kindlin 1)
- FKBP10 (FKBP prolyl isomerase 10)
- FKBP9 (FKBP prolyl isomerase 9)
- FOXC1 (forkhead box C1)
- FOXL1 (forkhead box L1)
- FZD4 (frizzled class receptor 4)
- GATA6 (GATA binding protein 6)
- GNG12 (G protein subunit gamma 12)
- GPRC5A (G protein-coupled receptor class C group 5 member A)
- GPX8 (glutathione peroxidase 8 (putative))
- HOXA10 (homeobox A10)
- HOXA11 (homeobox A11)
- HOXA13 (homeobox A13)
- HOXA3 (homeobox A3)
- HOXA5 (homeobox A5)
- HOXA6 (homeobox A6)
- HOXA7 (homeobox A7)
- HOXA9 (homeobox A9)
- HOXB5 (homeobox B5)
- HOXB6 (homeobox B6)
- HOXB7 (homeobox B7)
- HOXB8 (homeobox B8)
- HOXC10 (homeobox C10)
- HOXC11 (homeobox C11)
- HOXC6 (homeobox C6)
- HOXC8 (homeobox C8)
- HOXC9 (homeobox C9)
- HOXD10 (homeobox D10)
- HOXD11 (homeobox D11)
- HOXD3 (homeobox D3)
- HOXD4 (homeobox D4)
- HOXD8 (homeobox D8)
- HOXD9 (homeobox D9)
- HSPG2 (heparan sulfate proteoglycan 2)
- ID1 (inhibitor of DNA binding 1)
- ITGA2 (integrin subunit alpha 2)
- KAZALD1 (Kazal type serine peptidase inhibitor domain 1)
- KDELR3 (KDEL endoplasmic reticulum protein retention receptor 3)
- KIRREL1 (kirre like nephrin family adhesion molecule 1)
- KITLG (KIT ligand)
- LAMA3 (laminin subunit alpha 3)
- LAMB1 (laminin subunit beta 1)
- LIMA1 (LIM domain and actin binding 1)
- LRIG3 (leucine rich repeats and immunoglobulin like domains 3)
- MECOM (MDS1 and EVI1 complex locus)
- MET (MET proto-oncogene, receptor tyrosine kinase)
- MID1 (midline 1)
- NCKAP1 (NCK associated protein 1)
- NR2F2 (nuclear receptor subfamily 2 group F member 2)
- P4HA2 (prolyl 4-hydroxylase subunit alpha 2)
- PARVA (parvin alpha)
- PITX1 (paired like homeodomain 1)
- PITX2 (paired like homeodomain 2)
- PLOD2 (procollagen-lysine,2-oxoglutarate 5-dioxygenase 2)
- PLS3 (plastin 3)
- PPIC (peptidylprolyl isomerase C)
- PRRG1 (proline rich and Gla domain 1)
- PTPN14 (protein tyrosine phosphatase non-receptor type 14)
- PTPN21 (protein tyrosine phosphatase non-receptor type 21)
- PTPRF (protein tyrosine phosphatase receptor type F)
- RAI14 (retinoic acid induced 14)
- RBFOX2 (RNA binding fox-1 homolog 2)
- RHBDF1 (rhomboid 5 homolog 1)
- RND3 (Rho family GTPase 3)
- S100A16 (S100 calcium binding protein A16)
- SEMA3F (semaphorin 3F)
- SERTAD4 (SERTA domain containing 4)
- SH3D19 (SH3 domain containing 19)
- SIX1 (SIX homeobox 1)
- SIX4 (SIX homeobox 4)
- SMAD6 (SMAD family member 6)
- SNAI2 (snail family transcriptional repressor 2)
- SRPX2 (sushi repeat containing protein X-linked 2)
- TANC1 (tetratricopeptide repeat, ankyrin repeat and coiled-coil containing 1)
- TBX3 (T-box transcription factor 3)
- TEAD1 (TEA domain transcription factor 1)
- TEAD3 (TEA domain transcription factor 3)
- TEAD4 (TEA domain transcription factor 4)
- TJP1 (tight junction protein 1)
- TMEM54 (transmembrane protein 54)
- UACA (uveal autoantigen with coiled-coil domains and ankyrin repeats)
- YAP1 (Yes1 associated transcriptional regulator)
- ZBTB45P2 (zinc finger and BTB domain containing 45 pseudogene 2)
